# Gonarthrosis KNEE ARTHROSIS

Organism: Homo sapiens
Source: Enrichr library UK Biobank GWAS v1
Set type: genes mapped to variants associated with a trait
Resource: https://www.ukbiobank.ac.uk/tag/gwas/

Genes (13):
- SNRPC (small nuclear ribonucleoprotein polypeptide C)
- H1-6 (H1.6 linker histone, cluster member)
- GDF5 (growth differentiation factor 5)
- CAVIN2 (caveolae associated protein 2)
- ONECUT1 (one cut homeobox 1)
- KCNJ2 (potassium inwardly rectifying channel subfamily J member 2)
- PSD3 (pleckstrin and Sec7 domain containing 3)
- ZNF608 (zinc finger protein 608)
- CDH8 (cadherin 8)
- SMG6 (SMG6 nonsense mediated mRNA decay factor)
- COL27A1 (collagen type XXVII alpha 1 chain)
- POLD3 (DNA polymerase delta 3, accessory subunit)
- YWHAQ (tyrosine 3-monooxygenase/tryptophan 5-monooxygenase activation protein theta)
